Organism: Homo sapiens
Source: ChEA3 tissue library, upper GI
Content: genes co-expressed with the factor in samples of this tissue

Co-expressed genes (300):
MYH4, RPL36AP10, RARS1P1, KIF25, CSPG5, RP3-337H4.6, CNTNAP3P1, CREB3L2, RP11-456P18.2, RP11-824M15.3, SDAD1, RP11-266L9.4, SSX2IP, FDX2, GASK1A, FBRSL1, BRAF, SMIM11B, SHROOM2, DNAJC11, RPL10P14, SLF2, SH2B2, DHRS11, C8orf82,
AC079922.2, OR2A4, TMEM260, BLOC1S4, PTGER1, STPG4, POLA2, LGALSL, STIM2, ADAMTS13, ADAMTS16, ZNF799, ELP1, RPS23P1, DPH1, PRR16, DPT, AKR1B1P7, RP11-351O1.3, RPL21P47, SKIDA1, AC006335.11, IL27RA, FAXC, RP11-1212A22.7,
ZNF704, RTN4IP1, AANAT, TOE1, NONOP2, CDH9, GLIPR1L2, IKBIP, RP11-530A18.1, ZNF846, QDPR, DAP3P1, PRPF40B, ADORA2A, SETDB2, RP11-289K10.1, SMPD1, CENPQ, PCDHA14, RP11-170N16.2, SDK1, MICAL2, PHF11, HOXB4, AGTPBP1,
CTD-2410N18.5, NKAPL, CSNK1A1L, TEDC2, KCNH1, COX19, C4orf51, E2F5, SLC2A9, CENPS, PRSS37, PCIF1, TLX3, RBM12, MPHOSPH10, PHETA1, CLEC4M, HYI, SPRED3, CEP162, HHLA1, C10orf55, SLC16A2, POLL, RP11-492D6.3,
CRTAM, PLEKHH2, GOLGA6L22, NFATC2, SVOP, RP4-706A16.3, SLC23A2, TPTE2P6, ZHX1, RDH13, RPL23AP66, DCTN6, TRDMT1, RPS4X, TP53I13, PLSCR4, DHX58, CNOT3, ETV5, RIPK3, TRIM26BP, HMGB1P28, RP5-1052I5.2, ATP1B2, RP1-179P9.3,
MRPL58, CAMK1G, CALN1, JAGN1, GTF3A, ZNF214, AC009950.1, ZFPL1, RP11-434D2.9, PLA2G5, RPL37, PIRT, EFNA4, RP11-124G5.1, METTL3, CSTPP1, MYEF2, ASPDH, ACSF3, DZANK1, TSPAN33, AIG1, ARL3, MAK16, IGDCC4,
DYNC1I2, BCL9, MGAT5B, PPAT, TGFB2, TNFSF15, GRIK2, RP3-514P16.1, KRCC1, KBTBD12, NPPA, LAGE3, RP11-1021N1.1, ZNF843, TEK, GPR12, PIDD1, LSM8, ADCY1, TAS2R30, CA5A, TP53INP1, MED14, PMEL, NUDT10,
KRABD1, NFU1P2, AC018755.16, APOL3, GPRASP2, ZFAND6, PCDHB18P, RPL5P17, POU5F2, RPL18A, FHOD1, CXXC4, COMMD8, ZNF551, UBA7, WDHD1, RPS27P25, ASCL1, AC011380.8, MIDEAS, AC096949.1, PCGF6, DNPH1, HOXB3, TUSC1,
RP11-1415C14.3, MGA, ATP13A1, GNPAT, PTH2R, NAIF1, PPM1E, SUV39H2, MAML3, HMSD, FCF1, DPYSL2, LRRTM2, TBC1D30, ANKRD36B, MESP1, TMTC4, AQP6, SH3BP5L, RPS3P6, ADAMTS3, EHMT1, RPL17P49, C19orf47, C15orf61,
RAVER2, NSUN5, TRIM35, MRM3, SLC35A1, COL13A1, SLC25A3, MARCKSL1, TNNT2, ADISSP, SAE1, CWF19L2, PICK1, EPHA10, DMRTA1, MEIS1, ZNF496, IL17RA, FMN2, PTCD1, NCOA5, CLEC3A, ECT2L, ELP4, CHRFAM7A,
ZNF22, IFI44, PRR36, H1-1, ARHGAP6, TCEAL1, TMSB4XP4, PRKAG1, CCDC107, SPSB4, ZNF302, VSTM4, ZNHIT2, RP13-228J13.5, TSPAN14, SPIN2B, WDR77, ZFP82, BBS2, BTBD19, PTS, CDH13, RPS3AP44, PMVK, CAVIN3,
ARSD, ZNF84, CTC-260F20.3, SYDE1, TSPAN18, CD320, RAB17, NDUFB6, E2F1, THAP3, AC005262.4, TM2D2, CRAT, CDCA7L, C3orf18, MYT1, SSBP3, PHPT1, FAAP24, ARMC1, PTGES3L, AP000347.4, DNAJC21, FLT3LG, SACM1L

Transcription factor: TBX19 (T-box transcription factor 19)
